Organism: Homo sapiens
Source: DisGeNET, all sources
Class: Mental or Behavioral Dysfunction

Score below 0.1, mostly text-mined (13):
- SLC6A4 (solute carrier family 6 member 4)
- BRCA1 (BRCA1 DNA repair associated)
- CDKN2A (cyclin dependent kinase inhibitor 2A)
- COMT (catechol-O-methyltransferase)
- CRP (C-reactive protein)
- DRD4 (dopamine receptor D4)
- GSS (glutathione synthetase)
- LEP (leptin)
- NR3C2 (nuclear receptor subfamily 3 group C member 2)
- MTHFR (methylenetetrahydrofolate reductase)
- WASF3 (WASP family member 3)
- CHDH (choline dehydrogenase)
- TPH2 (tryptophan hydroxylase 2)

Disease: Emotional problems
UMLS: C0677660
